Signaling by NODAL
Homo sapiens, Harmonizome dataset Reactome Pathways 2014

Link: http://www.reactome.org/PathwayBrowser/#/R-HSA-1181150
Set type: pathway

Genes (19):
- DRAP1 (DR1 associated protein 1)
- FOXH1 (forkhead box H1)
- GDF1 (growth differentiation factor 1)
- ACVR2B (activin A receptor type 2B)
- LEFTY1 (left-right determination factor 1)
- SMAD3 (SMAD family member 3)
- LEFTY2 (left-right determination factor 2)
- CRIPTO (cripto, EGF-CFC family member)
- ACVR1B (activin A receptor type 1B)
- FURIN (furin, paired basic amino acid cleaving enzyme)
- FOXO3 (forkhead box O3)
- SMAD4 (SMAD family member 4)
- ACVR1C (activin A receptor type 1C)
- ACVR2A (activin A receptor type 2A)
- SMAD2 (SMAD family member 2)
- PCSK6 (proprotein convertase subtilisin/kexin type 6)
- CER1 (cerberus 1, DAN family BMP antagonist)
- NODAL (nodal growth differentiation factor)
- CFC1 (cryptic, EGF-CFC family member 1)
